GO term: positive regulation of synoviocyte proliferation
Species: Canis lupus familiaris
Database: Gene Ontology annotations
Description: Any process that activates or increases the frequency, rate or extent of synoviocyte proliferation.
Identifier: GO:1901647
Synonyms: up regulation of synoviocyte proliferation; up-regulation of synoviocyte proliferation; upregulation of synoviocyte proliferation
Parent terms: is a positive regulation of epithelial cell proliferation; is a regulation of synoviocyte proliferation
Regulates: positively regulates synoviocyte proliferation
Aspect: biological process
Evidence codes: IBA biological aspect of ancestor; IEA electronic annotation

Genes annotated directly (1):
- SAAL1 (serum amyloid A like 1): involved in, IBA; IEA
